Organism: Homo sapiens
Source: Enrichr library Jensen TISSUES
Set type: genes or proteins expressed in a tissue or cell type
Resource: http://tissues.jensenlab.org/

Genes (22):
RYR1, HTR3B, CACNA1G, P2RX2, GRIK2, TRPM3, RAB1B, RYR2, KCNIP2, TRPA1, TRPM8, GARS1, NAV1, KCNA4, GPR180, HCN4, GRIN2A, CACNA1I, FPR2, SCN4A, GRIN2B, KCNJ3

Gene set: HEK-293_cell
